GO term: ADA complex
Species: Aspergillus nidulans FGSC A4
Database: Gene Ontology annotations
Description: A chromatin remodeling complex that regulates transcription via acetylation primarily of nucleosomal histones H3 and H2B. In budding yeast shares the histone acetylation (HAT) module of ADA2-GCN5-NGG1-SGF29 with the related SAGA complex.
Identifier: GO:0140671
Synonyms: ADA HAT complex; ADA histone acetyltransferase complex
Parent terms: is a SAGA-type complex
Aspect: cellular component
Evidence codes: IBA biological aspect of ancestor; IEA electronic annotation

Genes annotated directly (3):
- adaB (chromatin-binding transcription regulator ADA2): part of, IEA
- ANIA_10181 (uncharacterized protein): part of, IBA
- gcnE (histone acetyltransferase GCN5): part of, IEA
